Organism: Homo sapiens
Source: Gene Ontology annotations
Aspect: biological process
Evidence codes: IDA direct assay; NAS non-traceable author statement

Genes annotated directly (9):
- IFNGR2 (interferon gamma receptor 2): involved in, IDA PMID:20015550
- IFNL2 (interferon lambda 2): involved in, NAS PMID:30936491
- IFNL4 (interferon lambda 4 (gene/pseudogene)): involved in, NAS PMID:30936491
- IFNGR1 (interferon gamma receptor 1): involved in, IDA PMID:20015550
- IL10RB (interleukin 10 receptor subunit beta): involved in, NAS PMID:30936491
- IFNG (interferon gamma): involved in, IDA PMID:16914093
- IFNL3 (interferon lambda 3): involved in, NAS PMID:30936491
- IFNL1 (interferon lambda 1): involved in, NAS PMID:30936491
- IFNLR1 (interferon lambda receptor 1): involved in, NAS PMID:30936491

Complexes and other annotated entities (4):
- Interferon lambda receptor-ligand complex, IFNL1 variant: involved in, NAS PMID:30936491
- Interferon lambda receptor-ligand complex, IFNL2 variant: involved in, NAS PMID:30936491
- Interferon lambda receptor-ligand complex, IFNL4 variant: involved in, NAS PMID:30936491
- Interferon lambda receptor-ligand complex, IFNL3 variant: involved in, NAS PMID:30936491

GO term: type III interferon-mediated signaling pathway
The series of molecular signals initiated by type III interferon binding to its receptor on the surface of a target cell, and ending with the regulation of a downstream cellular process, e.g. transcription. Interferon lambda is the only member of the type III interferon found so far.
Identifier: GO:0038196
Synonyms: type III interferon signaling pathway; type III interferon-activated signaling pathway
Parent terms: is a interferon-mediated signaling pathway; part of cellular response to type III interferon
